# dense fibrillar component

Organism: Homo sapiens
Source: Gene Ontology annotations
Aspect: cellular component
Evidence codes: IDA direct assay; IEA electronic annotation

A structure found in the nucleolus, which contains newly synthesized preribosomal RNA (pre-rRNA) and a collection of proteins.

Genes annotated directly (2):
- SNU13 (small nuclear ribonucleoprotein 13): located in, IDA PMID:10593953
- TOP1 (DNA topoisomerase I): located in, IEA

Identifier: GO:0001651
Parent terms: is a cellular anatomical structure; part of nucleolus
